Gene list: Leiomyomatosis and renal cell cancer hereditary
Species: Homo sapiens
Database: Enrichr library Rare Diseases AutoRIF Gene Lists
Set type: genes associated with a disease
Resource: https://amp.pharm.mssm.edu/geneshot/

Genes (103):
- PAX8 (paired box 8)
- HP (haptoglobin)
- MMUT (methylmalonyl-CoA mutase)
- KLK2 (kallikrein related peptidase 2)
- PLD5 (phospholipase D family member 5)
- SMARCB1 (SWI/SNF related BAF chromatin remodeling complex subunit B1)
- GAN (gigaxonin)
- FH (fumarate hydratase)
- GALE (UDP-galactose-4-epimerase)
- FAH (fumarylacetoacetate hydrolase)
- KEAP1 (kelch like ECH associated protein 1)
- LDHA (lactate dehydrogenase A)
- PRCC (proline rich mitotic checkpoint control factor)
- ARID1A (AT-rich interaction domain 1A)
- FAU (FAU ubiquitin like and ribosomal protein S30 fusion)
- HMGA2 (high mobility group AT-hook 2)
- HMOX1 (heme oxygenase 1)
- VCL (vinculin)
- EML4 (EMAP like 4)
- BAD (BCL2 associated agonist of cell death)
- SMARCA4 (SWI/SNF related BAF chromatin remodeling complex subunit ATPase 4)
- MTOR (mechanistic target of rapamycin kinase)
- SDHB (succinate dehydrogenase complex iron sulfur subunit B)
- DROSHA (drosha ribonuclease III)
- MAP1LC3C (microtubule associated protein 1 light chain 3 gamma)
- TPM3 (tropomyosin 3)
- HOXB13 (homeobox B13)
- EXO1 (exonuclease 1)
- BNIP3 (BCL2 interacting protein 3)
- FAP (fibroblast activation protein alpha)
- ALK (ALK receptor tyrosine kinase)
- BRCA2 (BRCA2 DNA repair associated)
- TP53 (tumor protein p53)
- MED12 (mediator complex subunit 12)
- NFE2L2 (NFE2 like bZIP transcription factor 2)
- TFE3 (transcription factor binding to IGHM enhancer 3)
- MALL (mal, T cell differentiation protein like)
- CDC73 (cell division cycle 73)
- IDH1 (isocitrate dehydrogenase (NADP(+)) 1)
- NODAL (nodal growth differentiation factor)
- CA9 (carbonic anhydrase 9)
- MSMB (microseminoprotein beta)
- TFEB (transcription factor EB)
- BRCA1 (BRCA1 DNA repair associated)
- ACO2 (aconitase 2)
- SDHD (succinate dehydrogenase complex subunit D)
- FLCN (folliculin)
- SIRT1 (sirtuin 1)
- HIF1A (hypoxia inducible factor 1 subunit alpha)
- PDE8B (phosphodiesterase 8B)
- KLK3 (kallikrein related peptidase 3)
- ELOC (elongin C)
- MYC (MYC proto-oncogene, bHLH transcription factor)
- GRB2 (growth factor receptor bound protein 2)
- SMARCA2 (SWI/SNF related BAF chromatin remodeling complex subunit ATPase 2)
- ASL (argininosuccinate lyase)
- JDP2 (Jun dimerization protein 2)
- C2 (complement C2)
- TBK1 (TANK binding kinase 1)
- GNAS (GNAS complex locus)
- GPX4 (glutathione peroxidase 4)
- TANK (TRAF family member associated NFKB activator)
- SETD2 (SET domain containing 2, histone lysine methyltransferase)
- PGLS (6-phosphogluconolactonase)
- TSC2 (TSC complex subunit 2)
- SDHA (succinate dehydrogenase complex flavoprotein subunit A)
- PDE11A (phosphodiesterase 11A)
- RGS7 (regulator of G protein signaling 7)
- FOXM1 (forkhead box M1)
- LHCGR (luteinizing hormone/choriogonadotropin receptor)
- VEGFA (vascular endothelial growth factor A)
- CUL3 (cullin 3)
- LCT (lactase)
- PBRM1 (polybromo 1)
- ABL1 (ABL proto-oncogene 1, non-receptor tyrosine kinase)
- HRC (histidine rich calcium binding protein)
- CYP17A1 (cytochrome P450 family 17 subfamily A member 1)
- RB1 (RB transcriptional corepressor 1)
- MCC (MCC regulator of Wnt signaling pathway)
- PCNA (proliferating cell nuclear antigen)
- TET1 (tet methylcytosine dioxygenase 1)
- MSC (musculin)
- FHIT (fragile histidine triad diadenosine triphosphatase)
- GAPDH (glyceraldehyde-3-phosphate dehydrogenase)
- CGA (glycoprotein hormones, alpha polypeptide)
- BCR (BCR activator of RhoGEF and GTPase)
- RHO (rhodopsin)
- PTEN (phosphatase and tensin homolog)
- VHL (von Hippel-Lindau tumor suppressor)
- STRN (striatin)
- DICER1 (dicer 1, ribonuclease III)
- RASSF1 (Ras association domain family member 1)
- BAP1 (BRCA1 associated deubiquitinase 1)
- THBS1 (thrombospondin 1)
- PRKAR1A (protein kinase cAMP-dependent type I regulatory subunit alpha)
- MSH2 (mutS homolog 2)
- SDHC (succinate dehydrogenase complex subunit C)
- HEBP1 (heme binding protein 1)
- TSC1 (TSC complex subunit 1)
- MITF (melanocyte inducing transcription factor)
- PTPN12 (protein tyrosine phosphatase non-receptor type 12)
- PGAM5 (PGAM family member 5, mitochondrial serine/threonine protein phosphatase)
- SMARCC1 (SWI/SNF related BAF chromatin remodeling complex subunit C1)
